GO0043031 negative regulation of macrophage activation
Homo sapiens, miEAA, miRWalk GO mature

microRNAs (2):
- hsa-miR-335-5p
- hsa-miR-613
